Structure: P11.aaa
Species: Caenorhabditis elegans
Database: Alliance of Genome Resources curated wild-type expression
Description: post-embryonic cell of pedigree P11.aaa
Identifier: WBbt:0007226
Parent terms: is a post-embryonic cell

Genes expressed here (2):
- mab-5 (Homeobox protein mab-5): (Nematoda Life Stage, immunohistochemistry) PMID:8103754
- pag-3 (Zinc finger protein GFI1 homolog pag-3): (Nematoda Life Stage, in situ reporter) PMID:9169852; (Nematoda Life Stage, immunohistochemistry) PMID:11923211
